Organism: Danio rerio
Source: Alliance of Genome Resources disease annotations
Evidence codes: IEA electronic annotation

Associated genes (1):
- bcl10 (BCL10 immune signaling adaptor): implicated via orthology, IEA based on BCL10 (Hsa)

Disease: immunodeficiency 37
A combined T cell and B cell immunodeficiency characterized by hypogammaglobulinemia with profoundly reduced memory B cells and memory T cells and increased numbers of circulating naive lymphocytes that has material basis in homozygous or compound heterozygous mutation in the BCL10 gene on chromosome 1p22.3.
Identifier: DOID:0111939
Synonyms: IMD37
Parent terms: is a autosomal recessive disease; is a combined T cell and B cell immunodeficiency
